Organism: Drosophila melanogaster
Source: Gene Ontology annotations
Aspect: molecular function
Evidence codes: IBA biological aspect of ancestor; IEA electronic annotation; IMP mutant phenotype; ISS sequence or structural similarity

Genes annotated directly (3):
- CG18278 (uncharacterized protein): enables, IEA; ISS; IBA
- CG30059 (uncharacterized protein): enables, IEA
- Sulf1 (Sulfated): enables, IMP PMID:20637191; IBA

GO term: N-acetylglucosamine-6-sulfatase activity
Catalysis of the hydrolysis of the 6-sulfate group of the N-acetyl-D-glucosamine 6-sulfate units of heparan sulfate and keratan sulfate.
Identifier: GO:0008449
Synonyms: N-acetylglucosamine-6-sulphatase activity
Parent terms: is a sulfuric ester hydrolase activity
